# Cor pulmonale

Organism: Rattus norvegicus
Source: Alliance of Genome Resources disease annotations
Evidence codes: IEA electronic annotation

A congestive heart failure that involves a failure of the right side of the heart and is characterized by an enlargement of the right ventricle of the heart as a response to increased resistance or high blood pressure in the lungs.

Associated genes (4):
- Ager (advanced glycosylation end product-specific receptor): marker via orthology, IEA based on AGER (Hsa)
- Cx3cl1 (C-X3-C motif chemokine ligand 1): implicated via orthology, IEA based on CX3CL1 (Hsa)
- Il27 (interleukin 27): marker via orthology, IEA based on IL27 (Hsa)
- Tnf (tumor necrosis factor): marker via orthology, IEA based on TNF (Hsa)

Further genes annotated to more specific terms (22):
- Tnfsf4 (TNF superfamily member 4)
- Capns1 (calpain, small subunit 1)
- Mir23a (microRNA 23a)
- Adora2a (adenosine A2a receptor)
- Mfn1 (mitofusin 1)
- Fgfr2 (fibroblast growth factor receptor 2)
- Id1 (inhibitor of DNA binding 1)
- Atp13a3 (ATPase 13A3)
- Bmpr2 (bone morphogenetic protein receptor type 2)
- Cav1 (caveolin 1)
- Kcnk3 (potassium two pore domain channel subfamily K member 3)
- Ryr1 (ryanodine receptor 1)
- Vip (vasoactive intestinal peptide)
- Ptgis (prostaglandin I2 synthase)
- Smad9 (SMAD family member 9)
- Il6 (interleukin 6)
- Slc6a4 (solute carrier family 6 member 4)
- Trim63 (tripartite motif containing 63)
- Mfn2 (mitofusin 2)
- Sox17 (SRY-box transcription factor 17)
- Fbxo32 (F-box protein 32)
- Pparg (peroxisome proliferator-activated receptor gamma)

Identifier: DOID:8515
Synonyms: cardiopulmonary disease; pulmonary heart disease
Parent terms: is a congestive heart failure
Child terms with annotated genes: chronic pulmonary heart disease (22)
